Organism: Homo sapiens
Source: Harmonizome dataset GeneRIF Biological Term Annotations
Set type: biological term
Association: gene-biological term associations from literature-supported statements describing functions of genes
Measurement: association by literature curation

Genes (12):
HSPB1 MUC6 MGMT SMTN MUC2 CALB2 MMP9 F2RL1 MUC5AC MUC1 F2R GKN2

Set: mucosae
